# TG(22:1(13Z)/20:1(11Z)/20:4(8Z,11Z,14Z,17Z))

Organism: Homo sapiens
Source: Harmonizome dataset HMDB Metabolites of Enzymes
Set type: metabolite
Association: protein-metabolite associations by manual literature curation
Measurement: association by literature curation

Genes (34):
APOA1, APOA4, APOA5, APOB, APOC3, APOE, CD36, CEL, CES1, CETP, CPT1A, CPT1B, CPT2, DGAT1, DGAT2, LIPA, LIPC, LIPE, LIPF, LIPG, LPL, MGLL, MOGAT1, MOGAT2, MOGAT3,
MTTP, P4HB, PLB1, PNLIP, PNLIPRP1, PNLIPRP2, PNPLA3, PNPLA4, SLC27A1

Link: http://www.hmdb.ca/metabolites/HMDB51607
